urolithiasis
Homo sapiens, Alliance of Genome Resources disease annotations

A urinary system disease that is characterized by the formation of stony concretions in the bladder or urinary tract.

Identifier: DOID:0080653
Synonyms: urinary lithiasis
Parent terms: is a urinary system disease
Child terms with annotated genes: adenine phosphoribosyltransferase deficiency (1); nephrolithiasis (45); Urinary Calculi (1); cystinuria (3)
Evidence codes: IAGP association of genotype and phenotype; IDA direct assay; IEA electronic annotation

Associated genes (6):
- ADD3 (adducin 3): marker via orthology, IEA based on Add3 (Rno)
- F2 (coagulation factor II, thrombin): implicated, IDA PMID:22494008
- GGCX (gamma-glutamyl carboxylase): marker via orthology, IEA based on Ggcx (Rno)
- IL1RN (interleukin 1 receptor antagonist): implicated, IAGP PMID:18186699
- PLAU (plasminogen activator, urokinase): implicated, IAGP PMID:18240004
- SPP1 (secreted phosphoprotein 1): implicated, IAGP PMID:16145474

Shown not to apply (1):
- SPP1 : not implicated, IAGP PMID:16145474

Further genes annotated to more specific terms (47):
- SLC3A1 (solute carrier family 3 member 1)
- TLR2 (toll like receptor 2)
- NHERF4 (NHERF family PDZ scaffold protein 4)
- SLC9A2 (solute carrier family 9 member A2)
- FLT4 (fms related receptor tyrosine kinase 4)
- YAP1 (Yes1 associated transcriptional regulator)
- PTH (parathyroid hormone)
- CAT (catalase)
- CLCN4 (Cl-/H+ antiporter 4)
- ZNF365 (zinc finger protein 365)
- CASR (calcium sensing receptor)
- OCRL (OCRL inositol polyphosphate-5-phosphatase)
- SLC7A9 (solute carrier family 7 member 9)
- SLC26A1 (solute carrier family 26 member 1)
- PDZK1 (PDZ domain containing 1)
- NHERF2 (NHERF family PDZ scaffold protein 2)
- KDR (kinase insert domain receptor)
- SLC9A5 (solute carrier family 9 member A5)
- PDGFRB (platelet derived growth factor receptor beta)
- WWTR1 (WW domain containing transcription regulator 1)
- RGS14 (regulator of G protein signaling 14)
- OXGR1 (oxoglutarate receptor 1)
- BGLAP (bone gamma-carboxyglutamate protein)
- APRT (adenine phosphoribosyltransferase)
- TLR4 (toll like receptor 4)
- FLT1 (fms related receptor tyrosine kinase 1)
- CLCN3 (Cl-/H+ antiporter 3)
- FLT3 (fms related receptor tyrosine kinase 3)
- GSR (glutathione-disulfide reductase)
- MGP (matrix Gla protein)
- AMBP (alpha-1-microglobulin/bikunin precursor)
- SLC9A4 (solute carrier family 9 member A4)
- SLC9A3 (solute carrier family 9 member A3)
- LTF (lactotransferrin)
- CAMKMT (calmodulin-lysine N-methyltransferase)
- TGFB1 (transforming growth factor beta 1)
- FN1 (fibronectin 1)
- SLC34A1 (solute carrier family 34 member 1)
- CSF1R (colony stimulating factor 1 receptor)
- CLCN5 (Cl-/H+ antiporter 5)
- NHERF1 (NHERF family PDZ scaffold protein 1)
- MPO (myeloperoxidase)
- KIT (KIT proto-oncogene, receptor tyrosine kinase)
- CA2 (carbonic anhydrase 2)
- CD44 (CD44 molecule (IN blood group))
- PDGFRA (platelet derived growth factor receptor alpha)
- PDZK1P1 (PDZ domain containing 1 pseudogene 1)
